# nephric duct elongation

Organism: Mus musculus
Source: Gene Ontology annotations
Aspect: biological process
Evidence codes: IMP mutant phenotype

The process in which the nephric duct grows along its axis. A nephric duct is a tube that drains a primitive kidney.

Genes annotated directly (1):
- Lhx1 (LIM homeobox protein 1): involved in, IMP PMID:16216236

Identifier: GO:0035849
Parent terms: is a developmental growth involved in morphogenesis; part of nephric duct morphogenesis
